Organism: Homo sapiens
Source: Orphanet rare diseases and associated genes

Associated genes (1):
- GLA (galactosidase alpha): disease-causing germline mutation(s), PMID:20301469

Disease: Fabry disease
A rare genetic, multisystemic lysosomal disease characterized by specific cutaneous (angiokeratoma), neurological (pain), renal (proteinuria, chronic kidney failure), cardiovascular (cardiomyopathy, arrhythmia), cochleo-vestibular and cerebrovascular manifestations (transient ischemic attacks, strokes). The phenotypic expression depends on age of onset and, in females, the level of X-inactivation.
Identifier: ORPHA:324
Parent terms: is a Lysosomal disease with hypertrophic cardiomyopathy; is a Lysosomal disease with restrictive cardiomyopathy; is a Developmental anomaly of metabolic origin; is a Disorder with multisystemic involvement and primary lymphedema; is a Sphingolipidosis; is a Genetic skin vascular disorder; is a Rare hereditary metabolic disease with peripheral neuropathy; is a Sphingolipidosis with epilepsy; is a Nephropathy secondary to a storage or other metabolic disease; is a Metabolic disease with cataract; is a Skin vascular disease; is a Rare disorder potentially indicated for kidney transplant
